Organism: Homo sapiens
Source: ChEA3 tissue library, other lower GI
Content: genes co-expressed with the factor in samples of this tissue

Co-expressed genes (300):
EFCAB7, BCLAF1, MTX3, ZNF354C, CEP85L, ZFYVE16, DZIP3, ZDHHC17, ZNF117, TIA1, SLC25A36, ZNF84, G2E3, SFPQ, RBM26, CARF, HECTD2, SMC6, XPO1, CASD1, THOC1, RBAK, IFT80, ATRX, TIGD7,
OXR1, SMARCAD1, PTAR1, SRSF10, DPY19L2P1, WDR35, TOP2B, DDX17, TTC14, CCDC14, ZNF780B, AC026348.1, CHML, ALG10B, TAS2R20, N4BP2L2, CPSF6, ZNF680, PABPC4L, ZNF300, TRIM33, ZBTB41, ZNF37BP, MRE11, FAM13B,
TMEM106B, SLC39A10, SUV39H2, CHIC1, ZNF107, FBXO11, ZNF510, SCAF11, EPM2AIP1, AC007000.10, CLK4, ZNF721, TRIM23, INTS2, ZNF709, B3GALNT1, PRKD3, HLTF, TASOR, BMI1, FGFR1OP2, NKTR, SYNCRIP, GPBP1, U2SURP,
ADAM22, ZNF441, ZBED8, MBTD1, FUBP1, PSIP1, ZNF24, AKAP11, PHF6, UBA6, PAN3, MIB1, DHX36, POLI, ZBTB26, ZMYM1, UBXN7, RBBP4, RP3-382I10.7, RPE, GNPDA2, SLC25A40, DCAF17, TMEM123, C18orf54,
CBR4, RNF138, PCNX4, DGKH, ZNF770, ICE2, MATR3, ZNF33A, ZNF736, MYEF2, NUDT21, INTS6L, DPY19L2, ZBTB33, DDX6, PTPN4, APPL1, GPR180, ZNF92, PTBP2, POT1, SMARCA5, NFYB, ZKSCAN1, WDR5B,
SOCS4, HP1BP3, CDH12P2, NEDD1, FMR1, ZNF624, ZNF17, FAM76B, GXYLT1, ZNF326, G3BP1, CGGBP1, ZNF443, ZFP1, FIGNL1, AEBP2, IQCB1, NUP54, SF3B1, MARCHF7, ZNF654, CLHC1, CNOT7, GEN1, ZNF711,
QKI, ZMYM2, ATF2, MYSM1, WDR36, CRYZP1, ZNF25, DMTF1, HAUS6, ETAA1, SMAD4, PPIP5K2, OSBPL8, TAS2R14, ZNF204P, EED, NHLRC3, LZTFL1, ZNF248, GTF2A1, RBBP9, ZNF146, MANEA, ZNF260, ZNF678,
DCAF16, ASB4, GOPC, CCNJ, ENPP5, TRNT1, TRAPPC13, DCUN1D4, TLK1, RCHY1, ZBTB44, FANCL, HACE1, ZRANB2, CCDC82, ZNF181, FEZ2, NUFIP2, MSL2, DNAJB14, SPIN1, TUBE1, SPATA6, IMPACT, ELMOD2,
SYCP2, ZFP28, ZNF43, IPO11, ZNF254, EDNRA, WSB1, KLHL7, HNRNPU, INSL4, ZNF214, RCBTB2, LTN1, SMAD5, PDE6C, ZNF732, USP1, CTDSPL2, GPR137C, ZNF572, RP11-210N13.1, LNPEP, PCMTD1, KLHL28, PCDHB12,
DPY19L3, RUFY2, RP11-724O16.1, CAPN7, PPM1L, TCERG1, MIS18BP1, CCP110, MPHOSPH9, CBFB, AC008914.1, RANBP6, RB1, SENP6, SNX14, PPWD1, PCMTD2, SPIN3, RP11-611L7.2, ZNF676, ORC2, FAR1, BNIP3P26, UBA5, STAM2,
THOC2, GTF2H2C_2, USP37, EIF4E, MAP3K2, ZNF184, ABCA11P, CENPI, AACSP1, DSCC1, TRUB1, NHS, GABPA, ZNF781, RP11-382D8.3, RC3H1, PPP1CB, NAA16, PNISR, PRPF40A, TMED8, TRAPPC6B, AZIN1, FANCM, ZFP2,
KANSL1L, HDAC2, ZNF182, PURB, IPO7, CNOT6, MIER1, NHLRC2, ERGIC2, TUT4, CLOCK, USP33, YTHDC2, AP1S2, CATSPERE, AGL, POLE2, EIF2AK2, RP11-526D8.11, UBE3A, JMY, CCNC, KTN1, PRMT3, ZNF594

Transcription factor: RFX3 (regulatory factor X3)
